left lung development
Rattus norvegicus, Gene Ontology annotations

The biological process whose specific outcome is the progression of a left lung from an initial condition to its mature state. This process begins with the formation of the left lung and ends with the mature structure. The left lung is the lung which is on the left side of the anterior posterior axis looking from a dorsal to ventral aspect.

Identifier: GO:0060459
Synonyms: left pulmonary development
Parent terms: is a lung development
Child terms with annotated genes: left lung morphogenesis (3)
Aspect: biological process
Evidence codes: ISO sequence orthology

Genes annotated directly (1):
- Shh (sonic hedgehog signaling molecule): acts upstream of or within, ISO

Further genes annotated to more specific terms (3):
Cfc1, Nodal, Pitx2
